Organism: Homo sapiens
Source: Harmonizome dataset GeneRIF Biological Term Annotations
Set type: biological term
Association: gene-biological term associations from literature-supported statements describing functions of genes
Measurement: association by literature curation

Genes (9):
BST2, CD4, FSHR, IL5RA, LY96, PAEP, SEC23A, SFTPA1, TLR4

Set: deglycosylated
